Organism: Homo sapiens
Source: Human Phenotype Ontology gene annotations

Genes with this phenotype in their diseases (2):
- CORO1A (coronin 1A): severe combined immunodeficiency due to CORO1A deficiency (OMIM:615401, 1/1)
- ITPR3 (inositol 1,4,5-trisphosphate receptor type 3): immunodeficiency 133 (OMIM:621254, 1/1)

Phenotype: Post-vaccination varicella zoster virus infection
Infection with live, attenuated varicella-zoster virus following vaccination. This is an extremely rare event that may indicate immunocompromise.
Identifier: HP:4000166
Synonyms: Varicella zoster virus infection after vaccination
Parent terms: is a Infection following live vaccination
